Set: pathobiological
Species: Homo sapiens
Database: Harmonizome dataset GeneRIF Biological Term Annotations
Set type: biological term
Association: gene-biological term associations from literature-supported statements describing functions of genes
Measurement: association by literature curation

Genes (13):
ALK, EGFR, FBLN1, ITGAV, ITGB3, ITGB6, KLF4, KLF5, LIF, PDCD5, PRKD1, TP53, VHL
